Organism: Homo sapiens
Source: Harmonizome
curated annotations of genes with biological processes

ABCA2, TENM4 (central nervous system myelin formation; The process in which the wraps of cell membrane that constitute myelin are laid down around an axon by an oligodendrocyte in the central nervous system. (Gene Ontology, GO_0032289))
ABCG2, ATP6V0A4, ATP6V1B1, CLN3, SLC22A6 (renal tubular secretion; Secretion of substances from peritubular capillaries into the renal tubules to be incorporated subsequently into the urine. Substances that are secreted include organic anions, ammonia, potassium and drugs. (Gene Ontology, GO_0097254))
UXS1 (UDP-D-xylose metabolic process; The chemical reactions and pathways involving UDP-D-xylose, uridinediphosphoxylose, a substance composed of xylose in glycosidic linkage with uridine diphosphate. (Gene Ontology, GO_0033319))
BTBD18 (piRNA transcription)
PAM (fatty acid primary amide metabolic process)
TNFRSF1B (glial cell-neuron signaling)
CPS1 (cellular response to ammonium ion; Any process that results in a change in state or activity of a cell (in terms of movement, secretion, enzyme production, gene expression, etc.) as a result of an ammonium ion stimulus. (Gene Ontology, GO_0071242))
GTPBP4 (negative regulation of collagen binding; Any process that stops, prevents, or reduces the frequency, rate or extent of collagen binding. (Gene Ontology, GO_0033342))
BRCA1, KDM1A (negative regulation of histone methylation; Any process that stops, prevents, or reduces the frequency, rate or extent of the covalent addition of methyl groups to histones. (Gene Ontology, GO_0031061))
PCNA, POLA1, POLE, POLE3 (leading strand elongation; The synthesis of DNA from a template strand in the 5' to 3' direction; leading strand elongation is continuous as it proceeds in the same direction as the replication fork. (Gene Ontology, GO_0006272))
ADAM9, ITGA4, ITGB1, NPNT, PLPP3 (cell-cell adhesion mediated by integrin; The attachment of one cell to another cell via an integrin, a heterodimeric adhesion receptor formed by the non-covalent association of particular alpha and beta subunits. (Gene Ontology, GO_0033631))
CARD8, NLRP1, NLRP3, NLRP6, PYCARD (canonical inflammasome complex assembly)
GTF2H5 (nucleotide-excision repair, preincision complex assembly; The aggregation, arrangement and bonding together of proteins on DNA to form the multiprotein complex involved in damage recognition, DNA helix unwinding, and endonucleolytic cleavage at the site of DNA damage. This assembly occurs before the phosphodiester backbone of the damaged strand is cleaved 3' and 5' of the site of DNA damage. (Gene Ontology, GO_0006294))
ADGRG1, RTN4 (telencephalon glial cell migration; The orderly movement of glial cells through the telencephalon. (Gene Ontology, GO_0022030))
ISY1, NR5A1, SF3A1, SF3A2, SF3A3, SLU7 (mRNA 3'-splice site recognition; Recognition of the intron 3'-splice site by components of the assembling U2- or U12-type spliceosome. (Gene Ontology, GO_0000389))
BAG3, HSPB8, HTT (regulation of aggrephagy)
UGDH (UDP-glucuronate biosynthetic process; The chemical reactions and pathways resulting in the formation of UDP-glucuronate, a substance composed of glucuronic acid in glycosidic linkage with uridine diphosphate. (Gene Ontology, GO_0006065))
ACAT1, FITM2 (fatty acid derivative catabolic process; The chemical reactions and pathways resulting in the breakdown of fatty acid derivative. (Gene Ontology, GO_1901569))
BAG6, VCP (endoplasmic reticulum stress-induced pre-emptive quality control)
FBL, FBLL1, LARP7 (box C/D RNA 3'-end processing; Any process involved in forming the mature 3' end of a box C/D snoRNA molecule. (Gene Ontology, GO_0000494))
DLG1, MAPT, NLGN2, WNT5A (regulation of protein localization to synapse; Any process that modulates the frequency, rate or extent of protein localization to synapse. (Gene Ontology, GO_1902473))
HES1, METTL14, METTL3 (forebrain radial glial cell differentiation; The process in which neuroepithelial cells of the neural tube give rise to radial glial cells, specialized bipotential progenitors cells of the forebrain. Differentiation includes the processes involved in commitment of a cell to a specific fate. (Gene Ontology, GO_0021861))
AZU1, CCL2, CCL3, CD9, TGFB2 (glial cell migration; The orderly movement of a glial cell, non-neuronal cells that provide support and nutrition, maintain homeostasis, form myelin, and participate in signal transmission in the nervous system. (Gene Ontology, GO_0008347))
SLC5A8 (propanoate transmembrane transport)
AGO1, AGO2, AGO3, AGO4 (siRNA-mediated gene silencing by mRNA destabilization)
ANK2, BIN1, CAV3 (T-tubule organization; A process that is carried out at the cellular level that results in the assembly, arrangement of constituent parts, or disassembly of the T-tubule. A T-tubule is an invagination of the plasma membrane of a muscle cell that extends inward from the cell surface around each myofibril. (Gene Ontology, GO_0033292))
APOE (intermediate-density lipoprotein particle clearance)
FMN2, SPIRE1, SPIRE2 (formin-nucleated actin cable organization)
VPS33B (platelet alpha granule organization; A process that is carried out at the cellular level which results in the assembly, arrangement of constituent parts, or disassembly of a platelet alpha granule. A platelet alpha granule is a secretory organelle found in blood platelets. (Gene Ontology, GO_0070889))
ACTB, NOS1AP, RAC3, SRCIN1 (postsynaptic cytoskeleton organization)

Collection: GO Biological Process Annotations 2023
